# Stress response

Organism: Homo sapiens
Source: Human Protein Atlas

Genes (89):
- PYCR1 (pyrroline-5-carboxylate reductase 1)
- CHORDC1 (cysteine and histidine rich domain containing 1)
- MANF (mesencephalic astrocyte derived neurotrophic factor)
- HSPB9 (heat shock protein family B (small) member 9)
- CITED2 (Cbp/p300 interacting transactivator with ED-rich tail 2)
- HSPB6 (heat shock protein family B (small) member 6)
- HSF4 (heat shock transcription factor 4)
- MAP3K9 (mitogen-activated protein kinase kinase kinase 9)
- MAP3K5 (mitogen-activated protein kinase kinase kinase 5)
- TM7SF3 (transmembrane 7 superfamily member 3)
- RTN3 (reticulon 3)
- MAPK14 (mitogen-activated protein kinase 14)
- PIK3R2 (phosphoinositide-3-kinase regulatory subunit 2)
- DDIT3 (DNA damage inducible transcript 3)
- PARK7 (Parkinsonism associated deglycase)
- HSPB1 (heat shock protein family B (small) member 1)
- HSPA2 (heat shock protein family A (Hsp70) member 2)
- BMX (BMX non-receptor tyrosine kinase)
- SERPINH1 (serpin family H member 1)
- PIK3R1 (phosphoinositide-3-kinase regulatory subunit 1)
- XBP1 (X-box binding protein 1)
- HSPA6 (heat shock protein family A (Hsp70) member 6)
- IER5 (immediate early response 5)
- SYVN1 (synoviolin 1)
- RPS6KA4 (ribosomal protein S6 kinase A4)
- ZC3H12A (zinc finger CCCH-type containing 12A)
- CCDC88B (coiled-coil and HOOK domain protein 88B)
- SGK1 (serum/glucocorticoid regulated kinase 1)
- HSPA4L (heat shock protein family A (Hsp70) member 4 like)
- HSF2 (heat shock transcription factor 2)
- HSPB7 (heat shock protein family B (small) member 7)
- HSPB8 (heat shock protein family B (small) member 8)
- KIN (Kin17 DNA and RNA binding protein)
- HSPA4 (heat shock protein family A (Hsp70) member 4)
- PPP1R15A (protein phosphatase 1 regulatory subunit 15A)
- CASC3 (CASC3 exon junction complex subunit)
- HSPA1A (heat shock protein family A (Hsp70) member 1A)
- CREBRF (CREB3 regulatory factor)
- HIGD1A (HIG1 hypoxia inducible domain family member 1A)
- ERP44 (endoplasmic reticulum protein 44)
- MAPK12 (mitogen-activated protein kinase 12)
- MAP2K6 (mitogen-activated protein kinase kinase 6)
- HILPDA (hypoxia inducible lipid droplet associated)
- DNAJC3 (DnaJ heat shock protein family (Hsp40) member C3)
- EIF2AK3 (eukaryotic translation initiation factor 2 alpha kinase 3)
- TRIB3 (tribbles pseudokinase 3)
- TMEM204 (transmembrane protein 204)
- RPS6KA3 (ribosomal protein S6 kinase A3)
- DUSP1 (dual specificity phosphatase 1)
- HSPA1B (heat shock protein family A (Hsp70) member 1B)
- HSPA8 (heat shock protein family A (Hsp70) member 8)
- HSPE1 (heat shock protein family E (Hsp10) member 1)
- MAP3K7 (mitogen-activated protein kinase kinase kinase 7)
- BRF2 (BRF2 general transcription factor IIIB subunit)
- HSPB2 (heat shock protein family B (small) member 2)
- HSP90AA1 (heat shock protein 90 alpha family class A member 1)
- MAPKAP1 (MAPK associated protein 1)
- HSP90AB1 (heat shock protein 90 alpha family class B member 1)
- FMN2 (formin 2)
- DAB2IP (DAB2 interacting protein)
- RPS6KA5 (ribosomal protein S6 kinase A5)
- DNAJB4 (DnaJ heat shock protein family (Hsp40) member B4)
- DNAJB1 (DnaJ heat shock protein family (Hsp40) member B1)
- NIBAN1 (niban apoptosis regulator 1)
- MAPK11 (mitogen-activated protein kinase 11)
- OXR1 (oxidation resistance 1)
- HSF1 (heat shock transcription factor 1)
- HSPH1 (heat shock protein family H (Hsp110) member 1)
- AHSA1 (activator of HSP90 ATPase activity 1)
- MAP2K7 (mitogen-activated protein kinase kinase 7)
- MAFF (MAF bZIP transcription factor F)
- FAM107A (family with sequence similarity 107 member A)
- IMPACT (impact RWD domain protein)
- RBM3 (RNA binding motif protein 3)
- GCN1 (GCN1 activator of EIF2AK4)
- HSPB3 (heat shock protein family B (small) member 3)
- TENM1 (teneurin transmembrane protein 1)
- GPR132 (G protein-coupled receptor 132)
- EIF2AK4 (eukaryotic translation initiation factor 2 alpha kinase 4)
- MAPK13 (mitogen-activated protein kinase 13)
- HYOU1 (hypoxia up-regulated 1)
- HAPSTR1 (HUWE1 associated protein modifying stress responses)
- RPS6KA1 (ribosomal protein S6 kinase A1)
- HIF3A (hypoxia inducible factor 3 subunit alpha)
- CIRBP (cold inducible RNA binding protein)
- ANG (angiogenin)
- IFT25 (intraflagellar transport 25)
- MAP4K2 (mitogen-activated protein kinase kinase kinase kinase 2)
- MAP2K4 (mitogen-activated protein kinase kinase 4)
